INSRR (insulin receptor related receptor)
Homo sapiens, KEA3, STRING library

Content: functional partners from STRING

Associated proteins (1414):
LRGUK, SIGLEC1, ARL11, CSF1R, APBB1IP, NBR1, IGFALS, PPP2R3B, SFN, MATN2, SRC, PPP2R5E, TMED10, UAP1L1, OGA, NR1H2, MIB1, PARD6B, FAU, GABARAPL1, EIF4E2, PLEKHG4B, ASAP1, CRYAB, TRIP12,
CPLANE2, SCAP, PDK4, PLCE1, PPP2R5A, CLPX, ARFGAP2, POLI, HTR3D, ALK, PCSK2, HSPD1, PIK3C3, SLC45A3, CYC1, TRIM73, DLG1, CFL2, A1BG-AS1, FRAT1, ITSN2, PPTC7, NUMB, CSDC2, LIMS4,
MAP3K4, INSIG1, RALB, USP16, ILKAP, LLGL1, HGS, EYS, NRAS, CENPE, POTEI, PPP1R1A, ASH2L, BMP8A, ATAD2B, PHLPP2, UBE2D2, HELZ2, CDK8, TLR7, RAD51C, CNGB1, BRAF, FCRL1, UBE3B,
AMY2A, PTGDR2, OPN1SW, SMAD4, EGFR, RAPH1, ARL17B, JUN, DLG3, LHX9, AMY1A, FLT4, SDK2, PALS2, FKBP7, BICC1, TAMALIN, TAF7, BAZ2A, BMP4, ACTG2, NME8, UBE2B, RASA2, EPB41L5,
MAPK13, SREBF1, GSK3A, IP6K1, MPP3, BUB1B-PAK6, INSIG2, DOK4, ALB, CARD14, PTPRB, RASGEF1B, FAS, EIF4EBP2, SCD, MPP1, VARS1, RAD51D, PTPRM, NHERF4, DHRS4, JAG2, FEM1B, CAMK2G, FNDC1,
PRUNE1, SESN1, TANC2, HTR3B, MAP2K7, CLIC6, LOC102724560, PPM1G, LLGL2, WHRN, ARL17A, FMNL1, GRIN1, SEC23B, LIMS2, DENR, COBLL1, GNAT2, STK32C, SGK2, TEAD1, CERS2, PDP1, KIF3B, WDR38,
PDGFRB, VWA7, IPCEF1, ANP32D, DIRAS2, PAK5, UBE2Z, CYTH4, BOLA2, APC2, GRM5, RASL10B, RHOBTB3, DOK1, ISLR, CASKIN2, RNASEL, LBX2, DSTN, CLIC1, PIGF, TSSK6, MED15, MAP3K14, ATXN7,
ACTG1, GBF1, MAP2K1, SOS1, MICAL3, ACVR2A, NKX2-4, TPTE2, KDM6A, SDHC, INPP5J, PPP3CA, PLCG1, PSD, SESN3, EGR2, KCNJ12, TAS1R3, SEC61B, SYNJ1, CYTH3, HSPG2, NDC80, INHBE, PGGT1B,
PPRC1, SRD5A1, WNT9B, UNC119B, ABI1, TBX4, PIM3, TRIM74, ECD, PKLR, PTK7, FKBP1C, SLC2A1, GRAP, ITSN1, MINK1, RASL11B, TIPRL, IFT88, RGS19, CDKN1B, GRB14, GNRHR, IQSEC1, INHBB,
PTPRH, PAK4, STK32B, UBE2L6, SH2D1A, DAB2, CHKA, CHRNB2, DHRS4L2, FOXC2, CHRNB3, UBE2W, ZNF324, SCD5, VDR, SNX2, KIF3C, TRAF7, UAP1, HSPA5, MAP3K6, FKBP14, RGS21, SLC2A3, ARCN1,
HACE1, NPSR1, RAP2A, PLCG2, RAB7B, CETN1, ERLEC1, MPP4, HIF1A, JUND, MAN2B1, PTEN, VPREB1, FKBP5, NTRK1, PATJ, BOLA2B, PTPN7, TSC1, DDR2, KIF26B, AGRN, RRM2, EIF4G1, MATN4,
PTPRR, NEK2, MAF1, H3-7, LCMT1, NTF4, STK11, CACUL1, VAPB, CFP, ARL14, CHRNA7, CERS4, CS, TESK2, DVL3, LHX5, DCTN1, PEAR1, FOXA3, RGS6, ARL1, RHEB, CRHR1, CHRNB4,
SIL1, AXIN1, RAB5C, SNX33, CERS5, ATOH7, NEDD4, PRKAA1, MTOR, PCF11, C8A, MSTN, ARL4A, SMAD2, ETNK1, BAD, CYTIP, RHOV, IGDCC3, HSPA1L, LMTK2, RRAS, GRB10, CDK19, STXBP5L,
KCNJ3, CNKSR2, YWHAH, PTPRN2, RALA, E4F1, UBE2R2, TPTE, NFE2L1, PTPRA, EDA, RAB25, GRM6, NPY4R, ASAP2, DNAJC6, ERAS, CHRNA4, MAPK3, ARTN, VHLL, MLXIP, CHRNG, SGK1, GDF2,
HSPE1, RAB39A, GIT2, RXFP2, RHO, CBLC, IRS1, GDF9, FKBP2, PTPN11, FOXB2, LTK, RHOBTB1, STYX, TRAF1, ATXN2L, TRIM23, SYNJ2, RGS3, UGP2, PTPN5, SLC11A1, E2F5, BMPR1A, SOX9,
SORBS2, NFE2L2, HSF1, CUL3, TANC1, IP6K2, ATN1, SIRT1, DOK3, EVX1, LHX2, AKT1, NR0B1, GRAP2, UBE2U, MRAS, GTF3C1, SLC2A14, MEF2C, GRM4, NOTCH2, MLXIPL, NGF, RRS1, FBXO17,
WASL, EPHX3, PTPRQ, MST1R, DMRT2, RAB39B, GSK3B, LNX2, SPNS3, RGS13, PPP2CB, PLCH1, FOXC1, BDNF, SLC2A7, RHOT2, GAK, RGS16, PLCH2, BMP2, RPL10L, GPR50, TIMELESS, GPR156, MNMIP1,
PRKG1, BMP10, VAV2, RASGRF1, FGF9, UBE2N, LRBA, LFNG, ARL8B, FECH, PIK3R3, CHRNE, FOXE1, CHRNA5, PRKAA2, YWHAZ, ENO1, BMP5, TSC22D3, ERBB3, PPP4R3B, PPEF2, CDC42, PTPN3, CERS1,
ANKHD1, INPPL1, RPL30, GRM8, SLC4A1, FLOT1, RYK, MELK, PIK3CG, WEE2, INPP5D, MAG, ACSL3, GPRC6A, ULK2, CRB2, KIF9, TAF2, WNT9A, BPTF, SEPHS1, OCA2, SOD3, FKBP11, CDKN1A,
GAPDH, RPS6KC1, ALG11, KIF6, DVL1, RERGL, SREBF2, GDF5, IGF1, ARF1, RHOA, DCT, RALGPS1, GABARAPL2, KIRREL1, RASA4B, PIP5K1C, WEE1, CYTH2, HTR3E, PPM1N, FBN2, PAPLN, FKBP3, CARHSP1,
PLCB3, EPHB2, CTDSP2, ANK1, CBLB, VAV1, RND1, BACH1, SGK3, PARD3, APC, GFM2, IL16, HSP90B1, EVA1B, ADCY9, TGFB3, MALRD1, ESPN, OS9, ACVR1C, RGS20, RFNG, RBL2, PPP5D1P,
TRRAP, GNMT, SNX1, PTPRO, PPP5C, TOX, E2F4, NTF3, OBSCN, IGHV3-43D, TP53RK, RASL10A, HDAC2, PAG1, PSD2, CDC25B, RAP1A, ATXN2, MYO9B, COL3A1, PPP2R5D, ADAM8, CLIC4, MAPK8, TYRP1,
HMCN2, POTEE, PTPN22, SHC3, ALAD, PLCZ1, IGFBP5, IGF2, RPTOR, TSSK3, CITED2, PPP2CA, SIRT6, CHRNA1, GYS2, PLD2, TNS3, EPHA1, JUP, LONP1, MRPL16, ALG1L1P, IGLL5, LVRN, PIM1,
CHRNA6, DIRAS1, GPX4, EPHA8, RAB14, TRIB3, TSSK2, ZNF32, FCRL5, PAK1, MRS2, XBP1, PTPRS, CNKSR3, CAMK1D, FKBP4, UCKL1, PPM1B, RGS8, POTEJ, ARL13B, CLPB, IGHV3-15, CASK, SLC2A2,
TSSK1B, BAZ2B, MIB2, MRPL36, DMC1, ULK1, PAK3, ADAMTS2, PIK3CB, RHOC, KIF15, PPP1CC, RAD51B, ZNF446, KIF18A, FGF6, SAMSN1, SLC11A2, ZNF132, SORBS1, CBL, PP2D1, UBE2J1, LEFTY1, DAB1,
PARK7, ARHGEF11, SHANK1, GAB3, EIF2S2, KCNJ4, RRAD, KIFC1, KIF21A, GOPC, CLIC3, PPP2R5C, MAPK7, STK32A, PPM1L, PIK3CD, EFNA4, NF1, KCNJ9, PDPK1, CDC34, DERL3, RAB42, TAS1R2, PTPRE,
RMDN3, WT1, RASAL1, SHC2, RESP18, NDUFS2, POTEF, RGS2, ARF6, RABL2B, TSC22D1, CBX2, GATA3, RABGEF1, RAP2B, ARL5A, RHEBL1, RORA, UBE2D4, ITPKB, HSF2, LRRC71, WDR64, SEC23A, PTPRG,
SIRT7, ETV3L, ANKRD17, RGS17, INS, MFNG, MAP2K2, NR5A1, LIMS1, BECN1, PARD6G, ETNK2, ACVR1B, ASPM, UBE2L3, ANKS6, BMP6, ARRDC1, FKBP1A, PNLIPRP1, MYO9A, SHC4, PPP4R2, NHERF2, MYH10,
CDKN2A, CLIC2, FAM174C, PDCL2, CRK, PRKDC, PNISR, UBE2S, TMEM47, RICTOR, SNX18, PTPN1, PPP3CB, ATP5F1B, EGFLAM, NANP, PDZD11, TCF21, TRAF3, ABI2, HSPA1A, VHL, RAC3, GFRA3, IGHV3-11,
GATA1, HMCN1, MAPK11, ALG1, PTPN23, YWHAG, GET3, LIG4, BACH2, KIF11, EYA2, ARL9, ATG5, AKT2, TRAP1, INHBA, GAB1, RGS1, FRAT2, FTH1, GRIA2, PLCD1, RND3, SMAD9, FKBP8,
RASA4, TESK1, PDK2, SH2D2A, LRIT1, PTPN13, DIRAS3, GLP2R, PIK3R1, CHAD, SYNJ2BP, ZNF584, PPP2R1A, RGS18, CAMK2A, AMY1B, GUCA1C, PTPRF, SLC45A2, ARL16, PDZK1, BMP8B, SH2D1B, CERS6, KIF5C,
GDF3, CEACAM20, FOXA1, ZFYVE1, FOXO1, EFNA2, RASGRF2, IRS4, PPM1A, GHRHR, CNKSR1, RASGRP1, CHKB, TBC1D3D, MAP3K19, MEF2A, GRM7, IGHV4-38-2, CYFIP1, PPME1, AMH, BMPR1B, PPP2R5B, GIPR, ATG7,
PDZD7, INHA, ARHGAP11A, HNF4G, SDAD1, MICAL2, HSFX1, HTR2C, HSP90AB1, ATOH1, CAP2, ARPP19, PARD3B, IQSEC2, EYA1, SLC35D3, ZNF24, PLD1, CHRND, CAMK2D, GRID2IP, DLG2, TNS2, TSC2, REPS1,
AZI2, RPL10, EIF4G2, PIDD1, USH1C, ATP8A1, HSPA9, PDGFD, SLIT3, DUSP9, SETX, GPN2, GGA3, RASA3, SEPHS2, MEF2D, UBR5, BAZ1A, PPP6C, EPAS1, EFNA3, EFNA5, DOK5, ANP32A, NECTIN4,
SLFN13, TSC22D4, EXO1, FURIN, MPDZ, SESN2, PTPRD, RGS4, AFAP1, UCK2, LRRC10B, TGFB1, CAP1, KIRREL3, LIMS3, CHRNA2, FRS3, ALG1L2, ABI3, SMAD5, PPM1D, PTPN2, HTR3A, ADSS1, MEF2B,
FLOT2, TYRO3, PTPN18, TSSK4, NR1H3, CLIC5, TAF6, GEM, SIRT5, FOXL2, ECPAS, DNAJC27, RASGRP4, DUSP7, PTPRK, CHRNA3, MEGF11, TAS1R1, UBE2K, FMN1, ACTA2, REM1, STAT5A, ZNF622, CIP2A,
CREBBP, RNF123, CDKN1C, MAGI3, OCRL, HDC, JAG1, LNX1, RHOJ, RREB1, PTPRU, LEF1, MYC, PLCD4, RIT1, KIF19, BIRC6, MITF, CHIC2, PPP3CC, MAPK15, CNGB3, EIF4G3, PPP2R2B, POR,
CETN3, AKT3, NOTCH2NLA, RGS9, RHOU, PAK2, NAIP, NCK1, RASAL2, RAP1B, YBX1, ZFYVE19, FBN3, HDAC1, KIF13A, GRIP1, H6PD, WIPI2, KLHDC7B, TGFB2, FKBP15, ARL5C, UBE2G1, RERG, FEM1C,
RHOT1, SNX9, STK40, KIF13B, YBX2, NLRP10, FRMPD2, ADCYAP1R1, IGFBP1, TAF6L, EIF4E3, FN1, COQ7, RAB2B, PRKG2, USP32, UBE2C, PTPRJ, ARL15, RPS27A, MPP2, NPC1, EFNB1, HSPA8, FSHB,
SPTBN2, INPP5K, KIF5A, HNF4A, GTF2B, TELO2, MAPK6, GDF7, GATA5, FERRY3, TLR4, MAP1LC3A, SRD5A2, CARD10, SIX1, HSP90AA1, PDZD2, PIM2, ARL3, TGFBR1, PPP1CA, MAPK1, SAMD5, EGF, CAMK2B,
PLEKHS1, SYNGR3, PPM1K, TRAF2, PTPA, RAC2, SCP2, PIP5K1B, PRKAB2, RPS6KB2, EFNB3, KRT27, UBE2A, BTNL2, IP6K3, GATA4, ANXA5, STRN, RAP2C, SASH1, RAB11A, PLVAP, BCKDK, INPP5E, KIF26A,
CRKL, PARVG, TRPS1, ETV3, MAPK14, RPS6KB1, UBE2T, CCNL2, IGF2BP1, FHL2, PPEF1, CHRNA9, HSPA1B, MOSPD1, VPS35, MOSPD3, HSF4, GUCA1B, PLEKHG4, UQCRFS1, ALDH18A1, PALS1, DLG4, UBE2O, CRABP2,
FRS2, ACTB, HDAC3, RERE, GYS1, DVL2, MAPK9, SKP1, S100B, LMTK3, CXCR3, CD4, EYA4, GRIA4, KIF18B, UBE2D3, TSC22D2, FEM1A, PDK1, UBE2I, IGF1R, HTR3C, SOD1, RRAS2, CTNNB1,
PPP4C, CASR, PIR, PDGFA, RHOF, SOD2, SMAD3, RAB12, CHRFAM7A, GRB7, MAP3K5, YBX3, ALG2, IGSF9B, GTF2A2, RHOD, PKMYT1, TRIB1, SH2B1, PIGA, TBC1D3, LRRK2, CUL1, VEPH1, CLINT1,
FKBP1B, AMY2B, ARL6, MET, RAB2A, RPL8, KRAS, PPP4R3A, RASGRP3, IRS2, AMY1C, DELE1, FOXA2, VAX2, AGO1, LIN28B, UNC119, SLC2A4, NOSIP, GAB4, CYTH1, RASL11A, PLCL1, LRRC4B, SPRTN,
PRKAB1, IRX3, DERL2, YAP1, CHD7, IGF2BP2, STAT5B, INSR, SLC2A5, RGS12, HCN3, ARL8A, ACSL4, TIE1, MPI, GABARAP, PTPRN, GRM1, PNCK, YWHAB, PDGFC, REM2, TBKBP1, RAPGEF1, BMP7,
DUSP15, GDF1, KIF16B, PIK3CA, RPL32, GDF11, VPS13B, EMX2, EP300, SHOC2, KIF5B, PLEK, UBE2E3, FOXL1, SLC22A16, RGS5, ANKRD46, H2AZ2, IPMK, TLR2, UBE2D1, GRAPL, NIM1K, WIPI1, YWHAE,
ARL4D, LIN28A, SPNS2, RASL12, RND2, GABBR2, FKBP9, PPP1CB, ERBB2, RXFP1, XRCC3, YWHAQ, TNS1, MYSM1, KRIT1, MAMDC4, EFNA1, PTPRZ1, ERBB4, GRIP2, GDF6, DOK2, GPR83, PLCB2, ADCY5,
GRB2, WAS, DLG5, TRIM50, UBA2, RAD51, PPM1E, TEAD2, ARL10, RHBDL3, RHOG, EYA3, RGS11, PTPRT, NOTCH1, MAPK10, RAB7A, VAV3, GABBR1, TGFA, SMAD1, INHBC, LEFTY2, ZNF618, KIF3A,
MYCN, NUMBL, PPP2R3C, DOK6, TRIB2, NFE2, NPY1R, ATRX, FOXG1, NFE2L3, NCK2, RASGRP2, SPNS1, GDF15, LRIG2, PTPN12, RASD1, HSPBP1, ROS1, MAN2B2, PDGFB, PAIP1, POLH, RAB11B, AZIN1,
MRPL55, SH3RF3, ARF5, IARS1, GATA6, CHRNB1, TAB1, KIF1A, PI4KB, RABL2A, STXBP5, ACVR1, PLCB1, CHRNA10, SLC45A1, DNMBP, ACTA1, MYCBP2, PDK3, KIAA1614, RASD2, BHLHA15, PTPN6, NFYB, ARF3,
DERL1, PTH1R, PLCD3, MDM2, NOTCH3, PARD6A, PASK, ZFPM2, PPM1F, PTPN20, FOXO3, RHOH, WNT1, CCNL1, GRM3, KIF12, STYK1, PIK3R2, SHANK2, CCDC85B, AXIN2, RHOB, PLCL2, PTPN4, SASH3,
RIT2, ARL5B, PTPN21, AGO2, CDC25A, EPHB1, CERS3, LHX1, SOS2, FBN1, RAD54L, KDM6B, LONRF2, CYFIP2, SPEG, PTPN14, NODAL, UCK1, HSFX2, CD22, GDF10, ZGLP1, ATIC, RGS7BP, MAPK12,
SHC1, CLIP4, HUNK, NHERF1, HPX, INS-IGF2, GATA2, MPP7, ARL4C, NPC1L1, TTN, RAC1, ACTC1, BAZ1B, RALGPS2, GRM2, MAPK4, FAM120C, PTPRC, RHOQ, SQSTM1, ZACN, SH2B2, CRB1, JUNB,
CDC37, DUSP6, KIF22, NFYA, SLC2A9, MAP2K5, PKM, INPP5B, RGS10, LRIT3, DOK7, C8B, EFNB2, PLCB4, CFL1, RHOBTB2, SPRY2, HRAS, UBE2E1, RAB4A, PDP2, ITPKC, TRIM72, RGS7, COL5A3,
CAT, UBE2E2, LRIG1, KIF21B, DUSP26, SLC45A4, ITPKA, CAMK1, FKBP10, C21orf91, OLFML2A, VAPA, BMP15, TFE3, PPP2R3A, MAP3K15, H2AZ1, BMP3, DNAJC10, CSNK2B, CDC37L1, RAB4B, ARF4, IGF2R, FOXD4,
CARD11, HSPA2, TAF7L, SMG1, FKBP6, RGS14, PTPN9, LRIG3, LINGO1, STRN3, GRIN2C, CASKIN1, PERP, STXBP6
